# ATPase binding (GO:0051117)

Organism: Caenorhabditis elegans
Source: WormEnrichr library GO Molecular Function GeneRIF Predicted zscore
Set type: genes predicted for the term from their co-expression with genes already linked to it

Genes (200):
ced-3, smc-4, memi-1, ztf-8, lin-36, T24D1.2, wago-1, npp-7, top-2, spd-5, xpf-1, sas-1, morc-1, lat-1, xpo-1, Y119C1A.1, cku-70, hrpk-2, rrf-3, lex-1, athp-1, clk-2, met-2, brf-1, prp-8,
glp-1, D1044.6, zen-4, npp-14, F46B6.5, ubr-5, hcp-1, H04D03.2, nefr-1, apc-1, F26G1.1, ama-1, npp-21, bmk-1, mut-7, scc-1, rcor-1, tbcd-1, apr-1, msh-6, dog-1, smgl-2, crml-1, cye-1, hcp-4,
spr-5, F54E12.2, ifet-1, mask-1, K12D12.5, aap-1, mcd-1, taf-2, rga-3, T24B8.7, F26F2.7, usp-48, Y53F4B.9, ztf-20, hsr-9, orc-4, citk-2, trcs-2, unc-71, gsox-1, lotr-1, lin-49, srgp-1, scc-2, athp-2,
mcm-2, nemp-1, T19B4.5, rig-4, hmp-2, gla-3, emb-5, gldr-2, apc-17, gld-3, C49F5.6, ythc-2, mes-4, wdr-5.3, scc-3, spt-5, hira-1, sinh-1, wee-1.3, ect-2, duo-3, ced-9, hrde-1, gon-4, snpc-4,
rsa-2, lin-5, smc-3, snrp-200, hcp-2, unc-40, attf-3, sin-3, nos-1, F33E11.3, pole-1, dna-2, cbd-1, par-3, smc-6, drp-1, sumv-1, C50B6.3, pold-1, pig-1, ani-1, zyg-12, hat-1, dnsn-1, duo-1,
rif-1.1, bltp-2, pid-5, tbck-1, him-1, B0511.12, let-711, phf-10, rod-1, T16G12.6, klp-18, mat-1, ppm-1.D, C32D5.10, aspm-1, sur-2, sep-1, wrn-1, sqv-5, sup-17, ints-1, efl-1, tim-1, fcd-2, W04A8.6,
mre-11, npp-15, npp-6, him-17, atm-1, lin-13, drsh-1, sftb-1, T07C4.3, Y77E11A.7, rgr-1, cip-2A, polq-1, gei-6, par-4, gex-3, Y48G1C.8, rha-1, rict-1, swsn-7, uba-2, pqn-59, btf-1, npp-10, klp-19,
mel-28, isw-1, npp-3, ulp-2, R119.1, C50F2.2, orc-1, zyg-9, hcp-6, kin-4, npp-8, ints-2, mip-2, arid-1, plk-1, trr-1, htp-3, cyk-4, smc-5, rmh-1, nmy-2, efa-6, F25G6.9, nfi-1, icp-1
